Bilateral choanal atresia/stenosis
Homo sapiens, Human Phenotype Ontology gene annotations

Identifier: HP:0200138
Parent terms: is a Choanal stenosis; is a Bilateral choanal atresia

Genes with this phenotype in their diseases (4):
- DCHS1 (dachsous cadherin-related 1): Cerebrofacioarticular syndrome (ORPHA:314679, occasional)
- FAT4 (FAT atypical cadherin 4): Cerebrofacioarticular syndrome (ORPHA:314679, occasional)
- PTH1R (parathyroid hormone 1 receptor): Metaphyseal chondrodysplasia, Jansen type (ORPHA:33067, occasional)
- TXNL4A (thioredoxin like 4A): choanal atresia-hearing loss-cardiac defects-craniofacial dysmorphism syndrome (OMIM:608572)
